Organism: Homo sapiens
Source: Enrichr library Virus-Host PPI P-HIPSTer 2020
Set type: human proteins that interact, or are predicted to interact, with a virus or viral protein
Resource: http://phipster.org/

Genes (28):
TERF1 YWHAG VCP PSMC1 TK1 YWHAE CXADR SPG7 ATM YWHAQ BRCA1 YWHAZ MCM7 SRC SFN YWHAH TAP2 PSMC2 YWHAB TERF2 PSMC6 CD55 GRB2 PEX1 STAT1
STAT3 PAICS PSMC4

Gene set: Echovirus 9 strain Barty 2C
